Organism: Homo sapiens
Source: miEAA, NPInter precursor

microRNAs (1):
- hsa-mir-26a-1

microRNA set: MYH10
